glycosphingolipid catabolic process
Homo sapiens, Harmonizome dataset GO Biological Process Annotations 2025

The chemical reactions and pathways resulting in the breakdown of glycosphingolipid, a compound with residues of sphingoid and at least one monosaccharide. (Gene Ontology, GO_0046479)

Link: http://amigo.geneontology.org/amigo/term/GO:0046479
Set type: biological process
Association: gene-biological process associations from curated gene annotations
Measurement: association by literature curation

Genes (17):
- GLB1 (galactosidase beta 1)
- NEU3 (neuraminidase 3)
- NEU2 (neuraminidase 2)
- GALC (galactosylceramidase)
- SMPD1 (sphingomyelin phosphodiesterase 1)
- HEXB (hexosaminidase subunit beta)
- NAT8 (N-acetyltransferase 8 (putative))
- ENPP7 (ectonucleotide pyrophosphatase/phosphodiesterase 7)
- GM2A (ganglioside GM2 activator)
- HEXA (hexosaminidase subunit alpha)
- NEU4 (neuraminidase 4)
- EGFL7 (EGF like domain multiple 7)
- LCT (lactase)
- GBA2 (glucosylceramidase beta 2)
- M6PR (mannose-6-phosphate receptor, cation dependent)
- GBA3 (glucosylceramidase beta 3 (gene/pseudogene))
- SUMF1 (sulfatase modifying factor 1)
